# regulation of type I interferon-mediated signaling pathway

Organism: Macaca mulatta
Source: Gene Ontology annotations
Aspect: biological process
Evidence codes: IBA biological aspect of ancestor; IEA electronic annotation

Any process that modulates the rate, frequency or extent of a type I interferon-mediated signaling pathway.

Genes annotated directly (2):
- A0A5F7ZUX8: involved in, IBA
- CDC37 (cell division cycle 37, HSP90 cochaperone): involved in, IBA

Genes annotated directly: involved in, IEA (4):
- PTPN1 (protein tyrosine phosphatase non-receptor type 1)
- PTPN11 (protein tyrosine phosphatase non-receptor type 11)
- PTPN6 (protein tyrosine phosphatase non-receptor type 6)
- PTPN2 (protein tyrosine phosphatase non-receptor type 2)

Further genes annotated to more specific terms (29):
- CACTIN (cactin, spliceosome C complex subunit)
- DCST1 (DC-STAMP domain containing 1)
- EIF4E2 (eukaryotic translation initiation factor 4E family member 2)
- FADD (Fas associated via death domain)
- GIGYF2 (GRB10 interacting GYF protein 2)
- IKBKE (inhibitor of nuclear factor kappa B kinase subunit epsilon)
- ISG15 (ISG15 ubiquitin like modifier)
- MAVS (mitochondrial antiviral signaling protein)
- METTL3 (methyltransferase 3, N6-adenosine-methyltransferase complex catalytic subunit)
- MMP12 (matrix metallopeptidase 12)
- MUL1 (mitochondrial E3 ubiquitin protein ligase 1)
- NLRC5 (NLR family CARD domain containing 5)
- OAS1 (2'-5'-oligoadenylate synthetase 1)
- OAS3 (2'-5'-oligoadenylate synthetase 3)
- RBM47 (RNA binding motif protein 47)
- SAMHD1 (SAM and HD domain containing deoxynucleoside triphosphate triphosphohydrolase 1)
- STAT2 (signal transducer and activator of transcription 2)
- STING1 (stimulator of interferon response cGAMP interactor 1)
- TBK1 (TANK binding kinase 1)
- TRIM41 (tripartite motif containing 41)
- TRIM56 (tripartite motif containing 56)
- TRIM6 (tripartite motif containing 6)
- TTLL12 (tubulin tyrosine ligase like 12)
- UBE2K (ubiquitin conjugating enzyme E2 K)
- USP18 (ubiquitin specific peptidase 18)
- USP27X (ubiquitin specific peptidase 27 X-linked)
- WNT5A (Wnt family member 5A)
- YTHDF2 (YTH N6-methyladenosine RNA binding protein F2)
- ZBP1 (Z-DNA binding protein 1)

Identifier: GO:0060338
Synonyms: regulation of type I interferon-mediated signalling pathway
Parent terms: is a regulation of cytokine-mediated signaling pathway; is a regulation of innate immune response
Regulates: regulates type I interferon-mediated signaling pathway
Child terms with annotated genes: negative regulation of type I interferon-mediated signaling pathway (17); positive regulation of type I interferon-mediated signaling pathway (15)
